GO term: polytene chromosome puff
Species: Drosophila melanogaster
Database: Gene Ontology annotations
Description: A swelling at a site along the length of a polytene chromosome, thought to be the site of active transcription.
Identifier: GO:0005703
Parent terms: is a chromosomal region; part of polytene chromosome
Aspect: cellular component
Evidence codes: IDA direct assay; IEA electronic annotation; IMP mutant phenotype; TAS traceable author statement

Genes annotated directly (41):
- Chd1 (Chromodomain-helicase-DNA-binding protein 1): located in, IDA PMID:8692958
- JIL-1 (JIL-1 kinase): located in, IDA PMID:19412618
- Cdk9 (Cyclin-dependent kinase 9): located in, IDA PMID:10766736
- TH1 (TH1): located in, IDA PMID:12782658
- Asciz (ASCIZ zinc finger protein): located in, IDA PMID:27861562
- Rm62 (Rm62): located in, IDA PMID:16598038
- cnc (cap-n-collar): located in, IDA PMID:23408904
- Hrb98DE (Heterogeneous nuclear ribonucleoprotein at 98DE): located in, IDA PMID:19346337; IEA
- Ada3 (transcriptional Adaptor 3): located in, IDA PMID:19412618
- Spt6 (Spt6): located in, IDA PMID:11040216; IDA PMID:11040217; IDA PMID:12934007
- Xpd (Xeroderma pigmentosum D): located in, IDA PMID:10198066
- Nipped-A (Nipped-A): located in, IDA PMID:16508010
- Sec13 (Secretory 13): located in, IDA PMID:20144761
- Gcn5 (Gcn5 acetyltransferase): located in, IDA PMID:19412618
- REG (Proteasome regulator gamma): located in, IDA PMID:18716797
- vig (vasa intronic gene): located in, IDA PMID:19584931
- spt4 (spt4): located in, IDA PMID:12782658
- mam (mastermind): located in, IDA PMID:16508010
- RpL11 (Ribosomal protein L11): colocalizes with, IDA PMID:23638349
- pho (pleiohomeotic): located in, IDA PMID:17921257
- vig2 (vig2): located in, IDA PMID:19584931
- CycT (Cyclin T): located in, IDA PMID:10766736
- sqd (squid): located in, IDA PMID:1730753; IDA PMID:19346337
- trr (trithorax-related): located in, IDA (existence overlaps response to ecdysone) PMID:23197473
- lawc (leg arista wing complex): located in, IDA PMID:18716797
- Nup98-96 (Nucleoporin 98-96kD): located in, IDA PMID:20144761; IMP PMID:20144761
- Spt5 (Spt5): located in, IDA PMID:11040216; IDA PMID:11040217; IDA PMID:12782658; IDA PMID:12934007
- ash2 (absent, small, or homeotic discs 2): located in, IDA (existence overlaps response to ecdysone) PMID:23197473
- scf (supercoiling factor): located in, IDA PMID:9774687
- Polr2A (RNA polymerase II subunit A): located in, IDA PMID:19921261; IDA PMID:6095263; IDA PMID:9632819
- Pep (Protein on ecdysone puffs): colocalizes with, IDA PMID:8355684
- Su(var)205 (Suppressor of variegation 205): colocalizes with, IDA (exists during cellular response to heat) PMID:20889714 | located in, TAS PMID:12771122
- Cdk12 (Cyclin-dependent kinase 12): located in, IDA PMID:20952539
- Polr2C (RNA polymerase II subunit C): located in, IDA PMID:18158896
- Ssrp (Structure specific recognition protein): colocalizes with, IDA (exists during cellular response to heat) PMID:20889714
- dre4 (dre4): colocalizes with, IDA (exists during cellular response to heat) PMID:20889714 | located in, IDA PMID:12934007
- Keap1 (Keap1): located in, IDA PMID:23408904
- Mhc (Myosin heavy chain): located in, IDA PMID:10471711
- Hrb87F (Heterogeneous nuclear ribonucleoprotein at 87F): located in, IDA PMID:16598038; IDA PMID:1730753; IEA
- Su(Tpl) (Suppressor of Triplolethal): located in, IDA PMID:11689450
- Polr2D (RNA polymerase II subunit D): located in, IDA PMID:19921261
